Organism: Homo sapiens
Source: ChEA3 tissue library, adipose
Content: genes co-expressed with the factor in samples of this tissue

Co-expressed genes (300):
TAF2, OTULIN, DHX8, MTAP, RLIM, TGS1, CAND1, FAF2, ZNF286A, DNAJC16, CEP76, SFXN1, FBXO22, MRPS30, GTF3C4, CCNT1, ZNF280C, UGGT2, SLC35B4, SSR1, TASOR2, KBTBD6, ZNF772, PPAT, RBM12,
ZNF35, ZNF623, UTP20, MPHOSPH9, PTCD2, ZNF616, PAFAH1B2, C5orf22, DCAF13, TMEM184C, ZBTB24, ASCC3, HACD3, G3BP1, MSH6, MIB1, GNE, SKIC3, ZNF81, GSTCD, IARS1, POLH, HEATR6, TRIM37, DNAH14,
SRFBP1, USP46, GATC, IBTK, PDE12, ZNF17, EXOC8, CENPL, USP38, MFAP3, HEATR1, NUP155, PPM1D, PIGN, TOR1AIP2, ZZZ3, KIAA0586, RIMOC1, CAPRIN1, DNAJC3, ZNF543, RARS1, PRORP, TNPO3, KLHL11,
EIF2AK4, INIP, ZNF229, ZRANB3, KIAA1586, GMPS, SLC30A6, AASDH, ZNF542P, B3GALNT2, GTPBP8, GZF1, FKTN, SEC23A, TEX10, KDM1A, CDK6, TNPO1, AP4E1, PLEKHA8, DIS3, SLC39A9, SMU1, FERRY3, INTS2,
TTI1, MAGT1, DPY19L1, TOGARAM1, PTPDC1, FOCAD, ZNF484, COPB1, GEMIN5, COA7, MAPK6, TBCCD1, MTPAP, NOC3L, DDX20, ERCC6L2, ARFGEF2, SELENOI, ANAPC1, PANK2, RANBP17, POFUT3, TMTC3, SPRTN, DIP2B,
NUP35, ZNF184, ZNF563, CCDC138, ZNF614, ZBTB3, ADAM17, EXOSC3, UBE4A, TARS1, DPY19L3, ZW10, ABCE1, ALS2, ZNF544, SEC31A, GALK2, EXOSC2, YME1L1, AREL1, ZNF132, USP32, TP53BP1, SLC35F5, SPTY2D1,
URB1, BZW1P2, EMC1, DOCK7, PALB2, ARSG, MSANTD4, AP1G1, TP53RK, TCP11L1, TRIM32, ZSCAN23, REST, SMG8, OGFOD1, UBE3D, DDX31, KDM5B, FANCB, POLR3B, ZDBF2, ZNF45, FBXO45, LIN54, CKAP5,
SLC30A9, POLR2B, MTFR1, TLCD5, HYCC1, PMS2, TMED8, TMEM232, TMEM39A, POLR3A, SAMD15, RP11-598P20.3, ZNF669, UGGT1, ZNF555, WDR12, ZNF283, ANKRD13C, ZNF225, AL109923.1, USO1, CARNMT1, FBXO30, ZNF79, DHX32,
STYX, TRIM23, POLR1B, INTS13, NSUN3, ZNF215, RRP8, PTPN13, USP45, ELP1, THAP6, SFXN5, DHX29, APPBP2, SF3B3, HECTD1, MED17, NANP, QRSL1, NBAS, GALNT4, PRKD3, MDM2, XPR1, FNDC3A,
UBE3C, NAA25, PHAX, SRD5A1, FSBP, NF2, ZNF639, GTF2H3, FASTKD2, GXYLT2, MTREX, COPB2, VIRMA, CLTC, ZNF565, ZNF776, UTP15, EPRS1, GNAI3, WDR41, TMEM41B, SYDE2, INVS, TMX2P1, THG1L,
LZIC, HDIP1, TSR1, ZBED4, EDEM3, SLC26A2, ZC3HAV1L, CYP20A1, DSEL, NSF, ZBTB5, TUBGCP5, ZNF20, XPO5, RAB3GAP1, DNAJC13, ZNF587B, TTC27, SMIM13, POLR3D, CDC27, PDCD11, UTP25, TMPPE, GFPT1,
HLCS, ZNF134, ZNF124, GSR, CACUL1, IL1RAP, SMARCAD1, AKAP10, ARCN1, GAPVD1, CHEK1, DZIP1, POLR1A, NMNAT1, PHF6, PRMT3, AVL9, CHM, ZNF644, ZNF697, FAM216A, SPAST, MAK16, QTRT2, NCR3LG1

Transcription factor: ZKSCAN5 (zinc finger with KRAB and SCAN domains 5)
